# LABETALOL

Organism: Homo sapiens
Source: DGIdb

Targets (14):
- ADRA1A (adrenoceptor alpha 1A): inhibitor; GuideToPharmacology, TEND, TdgClinicalTrial
- ADRA1B (adrenoceptor alpha 1B): TEND, TdgClinicalTrial
- ADRA1D (adrenoceptor alpha 1D): inhibitor; GuideToPharmacology, TTD
- ADRB1 (adrenoceptor beta 1): inhibitor; GuideToPharmacology, TEND, TdgClinicalTrial
- ADRB2 (adrenoceptor beta 2): inhibitor; GuideToPharmacology, TEND, TdgClinicalTrial
- CYP1A2 (cytochrome P450 family 1 subfamily A member 2): DTC
- CYP2C19 (cytochrome P450 family 2 subfamily C member 19): DTC, PharmGKB
- CYP2C9 (cytochrome P450 family 2 subfamily C member 9): DTC
- CYP2D6 (cytochrome P450 family 2 subfamily D member 6 (gene/pseudogene)): DTC
- CYP3A4 (cytochrome P450 family 3 subfamily A member 4): DTC
- GJA1 (gap junction protein alpha 1): NCI
- HPSE (heparanase): DTC
- LPL (lipoprotein lipase): NCI
- UGT1A1 (UDP glucuronosyltransferase family 1 member A1): PharmGKB
